Gene list: pharyngeal arch 3
Species: Danio rerio
Database: FishEnrichr library Phenotype GeneRIF
Set type: genes linked to the term through PubMed papers that mention both

Genes (10):
192346 dre-mir-462 dre-mir-731 fgf10b fgf3 foxi1 fras1 hoxb1b itga8 nkx2-5
